geranylgeranyl diphosphate biosynthetic process
Gallus gallus, Gene Ontology annotations

The chemical reactions and pathways resulting in the formation of geranylgeranyl diphosphate.

Identifier: GO:0033386
Synonyms: geranylgeranyl diphosphate anabolism; geranylgeranyl diphosphate biosynthesis; geranylgeranyl diphosphate formation; geranylgeranyl diphosphate synthesis
Parent terms: is a phospholipid biosynthetic process; is a terpenoid biosynthetic process; is a geranylgeranyl diphosphate metabolic process
Aspect: biological process
Evidence codes: IEA electronic annotation

Genes annotated directly: involved in, IEA (4):
FDPS, GGPS1, HMGCS1, MVK
